# malate dehydrogenase (decarboxylating) (NADP+) activity

Organism: Caenorhabditis elegans
Source: Gene Ontology annotations
Aspect: molecular function
Evidence codes: IBA biological aspect of ancestor

Catalysis of the reaction: (S)-malate + NADP+ = pyruvate + CO2 + NADPH.

Genes annotated directly (1):
- men-1 (Malic enzyme): enables, IBA

Identifier: GO:0004473
Parent terms: is a malic enzyme activity; is a oxidoreductase activity, acting on the CH-OH group of donors, NAD or NADP as acceptor
